Organism: Drosophila melanogaster
Source: Gene Ontology annotations
Aspect: molecular function
Evidence codes: IBA biological aspect of ancestor; ISS sequence or structural similarity

Genes annotated directly (3):
- Targ1 (Terminal ADP-ribose protein glycohydrolase 1): enables, ISS; IBA
- Targ3 (Terminal ADP-ribose protein glycohydrolase 3): enables, ISS; IBA
- Targ2 (Terminal ADP-ribose protein glycohydrolase 2): enables, ISS; IBA

GO term: ADP-ribosylglutamate-[protein] hydrolase activity
Catalysis of the reaction: 5-O-(ADP-D-ribosyl)-L-glutamyl-[protein] + H2O = L-glutamyl-[protein] + ADP-D-ribose + H+.
Identifier: GO:0140293
Synonyms: ADP-ribosylglutamate hydrolase activity
Parent terms: is a hydrolase activity, hydrolyzing N-glycosyl compounds; is a catalytic activity, acting on a protein
